Disease: cerebrooculofacioskeletal syndrome 4
Species: Saccharomyces cerevisiae S288C
Database: Alliance of Genome Resources disease annotations
Description: A cerebrooculofacioskeletal syndrome that has material basis in homozygous or compound heterozygous mutation in the ERCC1 gene on chromosome 19q13.
Identifier: DOID:0080914
Synonyms: COFS4; ERCC1-related condition; ERCC1-RELATED DISORDERS
Parent terms: is a cerebrooculofacioskeletal syndrome; is a arthrogryposis multiplex congenita; is a intellectual disability; is a cataract; is a Craniofacial Abnormalities
Evidence codes: IEA electronic annotation

Associated genes (1):
- RAD10 (DNA repair protein RAD10): implicated via orthology, IEA based on ERCC1 (Hsa)
